Organism: Homo sapiens
Source: Harmonizome dataset HMDB Metabolites of Enzymes
Set type: metabolite
Association: protein-metabolite associations by manual literature curation
Measurement: association by literature curation

Genes (108):
- VAV3 (vav guanine nucleotide exchange factor 3)
- SGMS1 (sphingomyelin synthase 1)
- PLCE1 (phospholipase C epsilon 1)
- LPL (lipoprotein lipase)
- PLPP1 (phospholipid phosphatase 1)
- TRPC6 (transient receptor potential cation channel subfamily C member 6)
- AWAT1 (acyl-CoA wax alcohol acyltransferase 1)
- CDC42BPA (CDC42 binding protein kinase alpha)
- RASSF1 (Ras association domain family member 1)
- DGKE (diacylglycerol kinase epsilon)
- PGS1 (phosphatidylglycerophosphate synthase 1)
- PLCG2 (phospholipase C gamma 2)
- DGAT1 (diacylglycerol O-acyltransferase 1)
- DGAT2 (diacylglycerol O-acyltransferase 2)
- UNC13A (unc-13 homolog A)
- PLCG1 (phospholipase C gamma 1)
- PLEKHM3 (pleckstrin homology domain containing M3)
- PRKD2 (protein kinase D2)
- LIPF (lipase F, gastric type)
- CDS1 (CDP-diacylglycerol synthase 1)
- PNLIPRP2 (pancreatic lipase related protein 2 (gene/pseudogene))
- PRKD3 (protein kinase D3)
- DGKQ (diacylglycerol kinase theta)
- PLPP2 (phospholipid phosphatase 2)
- PRKD1 (protein kinase D1)
- GMIP (GEM interacting protein)
- PRKCE (protein kinase C epsilon)
- TRPC7 (transient receptor potential cation channel subfamily C member 7)
- PITPNM1 (phosphatidylinositol transfer protein membrane associated 1)
- DGKH (diacylglycerol kinase eta)
- PLCD3 (phospholipase C delta 3)
- CIT (citron rho-interacting serine/threonine kinase)
- PLCH1 (phospholipase C eta 1)
- MOGAT3 (monoacylglycerol O-acyltransferase 3)
- LIPG (lipase G, endothelial type)
- RASGRP4 (RAS guanyl releasing protein 4)
- CHPT1 (choline phosphotransferase 1)
- PNPLA3 (patatin like domain 3, 1-acylglycerol-3-phosphate O-acyltransferase)
- PRKCA (protein kinase C alpha)
- DGKB (diacylglycerol kinase beta)
- ROCK2 (Rho associated coiled-coil containing protein kinase 2)
- LIPE (lipase E, hormone sensitive type)
- PLCD4 (phospholipase C delta 4)
- ARHGEF28 (Rho guanine nucleotide exchange factor 28)
- DGKA (diacylglycerol kinase alpha)
- PLCH2 (phospholipase C eta 2)
- DAGLA (diacylglycerol lipase alpha)
- PRKCD (protein kinase C delta)
- ARAF (A-Raf proto-oncogene, serine/threonine kinase)
- PNLIP (pancreatic lipase)
- SGMS2 (sphingomyelin synthase 2)
- CDC42BPB (CDC42 binding protein kinase beta)
- PRKCB (protein kinase C beta)
- DGKI (diacylglycerol kinase iota)
- TNS2 (tensin 2)
- PLCB1 (phospholipase C beta 1)
- SLC27A1 (solute carrier family 27 member 1)
- VAV2 (vav guanine nucleotide exchange factor 2)
- DAGLB (diacylglycerol lipase beta)
- PRKCH (protein kinase C eta)
- UNC13B (unc-13 homolog B)
- ARHGAP45 (Rho GTPase activating protein 45)
- PRKCI (protein kinase C iota)
- MYO9B (myosin IXB)
- PRKCG (protein kinase C gamma)
- AKAP13 (A-kinase anchoring protein 13)
- PRKCZ (protein kinase C zeta)
- UNC13C (unc-13 homolog C)
- TRPC3 (transient receptor potential cation channel subfamily C member 3)
- PNPLA4 (patatin like domain 4, phospholipase and triacylglycerol lipase)
- DGKG (diacylglycerol kinase gamma)
- CDIPT (CDP-diacylglycerol--inositol 3-phosphatidyltransferase)
- PLCB4 (phospholipase C beta 4)
- CEL (carboxyl ester lipase)
- PNLIPRP3 (pancreatic lipase related protein 3)
- RASGRP2 (RAS guanyl releasing protein 2)
- MOGAT1 (monoacylglycerol O-acyltransferase 1)
- PLEKHM1 (pleckstrin homology and RUN domain containing M1)
- PLCD1 (phospholipase C delta 1)
- MOGAT2 (monoacylglycerol O-acyltransferase 2)
- ARHGAP29 (Rho GTPase activating protein 29)
- PNLIPRP1 (pancreatic lipase related protein 1)
- LIPC (lipase C, hepatic type)
- DGKK (diacylglycerol kinase kappa)
- PLCZ1 (phospholipase C zeta 1)
- RAF1 (Raf-1 proto-oncogene, serine/threonine kinase)
- GAL3ST1 (galactose-3-O-sulfotransferase 1)
- DGKD (diacylglycerol kinase delta)
- PLCB3 (phospholipase C beta 3)
- ROCK1 (Rho associated coiled-coil containing protein kinase 1)
- BRAF (B-Raf proto-oncogene, serine/threonine kinase)
- RAPGEF2 (Rap guanine nucleotide exchange factor 2)
- KSR1 (kinase suppressor of ras 1)
- AGK (acylglycerol kinase)
- PRKCQ (protein kinase C theta)
- KSR2 (kinase suppressor of ras 2)
- RASGRP1 (RAS guanyl releasing protein 1)
- AWAT2 (acyl-CoA wax alcohol acyltransferase 2)
- PCYT1A (phosphate cytidylyltransferase 1A, choline)
- ARHGEF2 (Rho/Rac guanine nucleotide exchange factor 2)
- PLCB2 (phospholipase C beta 2)
- CDS2 (CDP-diacylglycerol synthase 2)
- STAC3 (SH3 and cysteine rich domain 3)
- PNPLA2 (patatin like domain 2, triacylglycerol lipase)
- DGAT2L6 (diacylglycerol O-acyltransferase 2 like 6)
- DEF8 (differentially expressed in FDCP 8 homolog)
- CDC42BPG (CDC42 binding protein kinase gamma)
- PLPP3 (phospholipid phosphatase 3)

Gene set: DG(22:2n6/0:0/20:5n3)
Link: http://www.hmdb.ca/metabolites/HMDB56348
